# Insulin family

Organism: Homo sapiens
Source: HGNC gene groups

The insulin/insulin-like growth factor family of ligands (IGF1, IGF1, and INS) play critical roles in normal human physiology and disease states. IGF1 and IGF1 share considerable amino acid sequence similarity with INS. These three peptides adopt similar structures including 3 disulfide bonds that maintain the correct peptide fold. References: PMID:33962049, PMID:21037404.

Members (3):
- IGF1 (insulin like growth factor 1)
- IGF2 (insulin like growth factor 2)
- INS (insulin)

Identifier: HGNC group 3576
Parent terms: subgroup of Insulin/relaxin superfamily
